hsa-miR-372-3p
Homo sapiens, DIANA-TarBase v9

Targets supported by HITS-CLIP (65):
- LGR4 (leucine rich repeat containing G protein-coupled receptor 4)
- EXO1 (exonuclease 1)
- GPM6A (glycoprotein M6A)
- YAP1 (Yes1 associated transcriptional regulator)
- UBQLN1 (ubiquilin 1)
- LMBR1L (limb development membrane protein 1 like)
- GPD2 (glycerol-3-phosphate dehydrogenase 2)
- IGFBP4 (insulin like growth factor binding protein 4)
- RPS6KA3 (ribosomal protein S6 kinase A3)
- GPI (glucose-6-phosphate isomerase)
- HECTD4 (HECT domain E3 ubiquitin protein ligase 4)
- NPAS2 (neuronal PAS domain protein 2)
- FAT4 (FAT atypical cadherin 4)
- SPTAN1 (spectrin alpha, non-erythrocytic 1)
- RELCH (RAB11 binding and LisH domain, coiled-coil and HEAT repeat containing)
- TXNL1 (thioredoxin like 1)
- EIF2AK1 (eukaryotic translation initiation factor 2 alpha kinase 1)
- NKTR (natural killer cell triggering receptor)
- PTPRU (protein tyrosine phosphatase receptor type U)
- LRP8 (LDL receptor related protein 8)
- GLIS3 (GLIS family zinc finger 3)
- IMMT (inner membrane mitochondrial protein)
- ZBTB10 (zinc finger and BTB domain containing 10)
- CNOT1 (CCR4-NOT transcription complex subunit 1)
- ZNF223 (zinc finger protein 223)
- PFKP (phosphofructokinase, platelet)
- SFXN1 (sideroflexin 1)
- AGFG2 (ArfGAP with FG repeats 2)
- FAM169A (family with sequence similarity 169 member A)
- NCOA4 (nuclear receptor coactivator 4)
- TAF4B (TATA-box binding protein associated factor 4b)
- WWP2 (WW domain containing E3 ubiquitin protein ligase 2)
- GPR137C (G protein-coupled receptor 137C)
- MAP3K9 (mitogen-activated protein kinase kinase kinase 9)
- DOP1B (DOP1 leucine zipper like protein B)
- CYTH3 (cytohesin 3)
- ZFYVE9 (zinc finger FYVE-type containing 9)
- ZBTB22 (zinc finger and BTB domain containing 22)
- LMAN2L (lectin, mannose binding 2 like)
- ZNF740 (zinc finger protein 740)
- PLAG1 (PLAG1 zinc finger)
- VIRMA (vir like m6A methyltransferase associated)
- FANCD2 (FA complementation group D2)
- MLLT6 (MLLT6, PHD finger containing)
- CDK12 (cyclin dependent kinase 12)
- RO60 (Ro60, Y RNA binding protein)
- CTDSPL2 (CTD small phosphatase like 2)
- BIRC6 (baculoviral IAP repeat containing 6)
- SIK1 (salt inducible kinase 1)
- MKRN1 (makorin ring finger protein 1)
- C18orf32 (chromosome 18 open reading frame 32)
- ENSG00000267022
- MMS22L (MMS22 like, DNA repair protein)
- FOXG1 (forkhead box G1)
- STX16 (syntaxin 16)
- MIER3 (MIER family member 3)
- FOSL2 (FOS like 2, AP-1 transcription factor subunit)
- NCOA3 (nuclear receptor coactivator 3)
- VCAN (versican)
- SPAG9 (sperm associated antigen 9)
- PLPPR4 (phospholipid phosphatase related 4)
- TMCC1 (transmembrane and coiled-coil domain family 1)
- SETBP1 (SET binding protein 1)
- ANK2 (ankyrin 2)
- RSPRY1 (ring finger and SPRY domain containing 1)

Targets supported by HITS-CLIP, PAR-CLIP (2):
- DUSP7 (dual specificity phosphatase 7)
- POGZ (pogo transposable element derived with ZNF domain)

Targets supported by Luciferase Reporter Assay (7):
- CDKN1A (cyclin dependent kinase inhibitor 1A)
- DKK1 (dickkopf Wnt signaling pathway inhibitor 1)
- KLF13 (KLF transcription factor 13)
- LEFTY1 (left-right determination factor 1)
- MBNL2 (muscleblind like splicing regulator 2)
- NR4A2 (nuclear receptor subfamily 4 group A member 2)
- VEGFA (vascular endothelial growth factor A)

Targets supported by Luciferase Reporter Assay, Microarrays, PAR-CLIP (2):
- TRPS1 (transcriptional repressor GATA binding 1)
- LATS2 (large tumor suppressor kinase 2)

Targets supported by Luciferase Reporter Assay, Microarrays, Western Blot, qPCR (1):
- TGFBR2 (transforming growth factor beta receptor 2)

Targets supported by Luciferase Reporter Assay, PAR-CLIP (1):
BTG1

Targets supported by Luciferase Reporter Assay, Western Blot, qPCR (1):
- RHOC (ras homolog family member C)

Targets supported by Microarrays (119):
- TMEM17 (transmembrane protein 17)
- MLC1 (modulator of VRAC current 1)
- RAB22A (RAB22A, member RAS oncogene family)
- BRINP2 (BMP/retinoic acid inducible neural specific 2)
- RAB32 (RAB32, member RAS oncogene family)
- APCDD1L (APC down-regulated 1 like)
- IFITM1 (interferon induced transmembrane protein 1)
- TVP23B (trans-golgi network vesicle protein 23 homolog B)
- SALL1 (spalt like transcription factor 1)
- CYB5R4 (cytochrome b5 reductase 4)
- MSTN (myostatin)
- OAS3 (2'-5'-oligoadenylate synthetase 3)
- TMEM64 (transmembrane protein 64)
- RELA (RELA proto-oncogene, NF-kB subunit)
- PARP9 (poly(ADP-ribose) polymerase family member 9)
- GALNT3 (polypeptide N-acetylgalactosaminyltransferase 3)
- SLC39A6 (solute carrier family 39 member 6)
- CPEB1 (cytoplasmic polyadenylation element binding protein 1)
- BBOF1 (basal body orientation factor 1)
- CMPK2 (cytidine/uridine monophosphate kinase 2)
- LNPK (lunapark, ER junction formation factor)
- CNTNAP1 (contactin associated protein 1)
- PTGS2 (prostaglandin-endoperoxide synthase 2)
- LAMP3 (lysosome associated membrane protein 3)
- SEC23A (SEC23 homolog A, COPII component)
- TFF2 (trefoil factor 2)
- IFI35 (interferon induced protein 35)
- SLC15A3 (solute carrier family 15 member 3)
- CATSPERD (catsper channel auxiliary subunit delta)
- OAS1 (2'-5'-oligoadenylate synthetase 1)
- BST2 (bone marrow stromal cell antigen 2)
- JAKMIP1 (janus kinase and microtubule interacting protein 1)
- RSAD2 (radical S-adenosyl methionine domain containing 2)
- RTP4 (receptor transporter protein 4)
- EPS8 (EGFR pathway substrate 8, signaling adaptor)
- MICB (MHC class I polypeptide-related sequence B)
- C5 (complement C5)
- C10orf90 (chromosome 10 open reading frame 90)
- KPNA5 (karyopherin subunit alpha 5)
- MICA (MHC class I polypeptide-related sequence A)
- DDX60 (DExD/H-box helicase 60)
- RNFT2 (ring finger protein, transmembrane 2)
- IFI44L (interferon induced protein 44 like)
- HERC6 (HECT and RLD domain containing E3 ubiquitin protein ligase family member 6)
- SAMTOR (S-adenosylmethionine sensor upstream of mTORC1)
- KRTAP4-5 (keratin associated protein 4-5)
- ZBTB20 (zinc finger and BTB domain containing 20)
- PCDHB14 (protocadherin beta 14)
- TERF2IP (TERF2 interacting protein)
- ANKRD29 (ankyrin repeat domain 29)
- IFIH1 (interferon induced with helicase C domain 1)
- LYPD5 (LY6/PLAUR domain containing 5)
- VSIG10L (V-set and immunoglobulin domain containing 10 like)
- IL6 (interleukin 6)
- PLSCR4 (phospholipid scramblase 4)
- TCEAL1 (transcription elongation factor A like 1)
- NEURL3 (neuralized E3 ubiquitin protein ligase 3)
- PTGIS (prostaglandin I2 synthase)
- CFAP300 (cilia and flagella associated protein 300)
- SFT2D2 (SFT2 domain containing 2)
- CREBRF (CREB3 regulatory factor)
- GSTM1 (glutathione S-transferase mu 1)
- MX2 (MX dynamin like GTPase 2)
- IL4I1 (interleukin 4 induced 1)
- SHFL (shiftless antiviral inhibitor of ribosomal frameshifting)
- ARIH2OS (ARIH2 opposite strand lncRNA)
- BDKRB1 (bradykinin receptor B1)
- SHCBP1 (SHC binding and spindle associated 1)
- IFI44 (interferon induced protein 44)
- STARD8 (StAR related lipid transfer domain containing 8)
- SEMA3C (semaphorin 3C)
- GBP1 (guanylate binding protein 1)
- ZNF25 (zinc finger protein 25)
- LIN52 (lin-52 DREAM MuvB core complex component)
- RNASE4 (ribonuclease A family member 4)
- RAB42 (RAB42, member RAS oncogene family)
- PRRT2 (proline rich transmembrane protein 2)
- NPY2R (neuropeptide Y receptor Y2)
- PDLIM3 (PDZ and LIM domain 3)
- CXCL8 (C-X-C motif chemokine ligand 8)
- DRAM1 (DNA damage regulated autophagy modulator 1)
- MXI1 (MAX interactor 1, dimerization protein)
- DTX3L (deltex E3 ubiquitin ligase 3L)
- OAS2 (2'-5'-oligoadenylate synthetase 2)
- GBP5 (guanylate binding protein 5)
- EPX (eosinophil peroxidase)
- ARL13B (ARF like GTPase 13B)
- TGFBI (transforming growth factor beta induced)
- GPR6 (G protein-coupled receptor 6)
- MX1 (MX dynamin like GTPase 1)
- ELMOD2 (ELMO domain containing 2)
- CXCL2 (C-X-C motif chemokine ligand 2)
- TMEM267 (transmembrane protein 267)
- COXFA4L3 (cytochrome c oxidase associated subunit FA4L3)
- IFIT1 (interferon induced protein with tetratricopeptide repeats 1)
- CASP1 (caspase 1)
- BTN3A2 (butyrophilin subfamily 3 member A2)
- GNPDA2 (glucosamine-6-phosphate deaminase 2)
- PHF11 (PHD finger protein 11)
- RIGI (RNA sensor RIG-I)
- WSB2 (WD repeat and SOCS box containing 2)
- TSEN34 (tRNA splicing endonuclease subunit 34)
- IFI27 (interferon alpha inducible protein 27)
- SCG5 (secretogranin V)
- IFI16 (interferon gamma inducible protein 16)
- FYCO1 (FYVE and coiled-coil domain autophagy adaptor 1)
- ANGPTL4 (angiopoietin like 4)
- KLHL8 (kelch like family member 8)
- MAFB (MAF bZIP transcription factor B)
- CMPK1 (cytidine/uridine monophosphate kinase 1)
- DYRK4 (dual specificity tyrosine phosphorylation regulated kinase 4)
- ROBO4 (roundabout guidance receptor 4)
- IRF9 (interferon regulatory factor 9)
- TVP23C (trans-golgi network vesicle protein 23 homolog C)
- PYY (peptide YY)
- SAMD9L (sterile alpha motif domain containing 9 like)
- NEURL1B (neuralized E3 ubiquitin protein ligase 1B)
- PKIA (cAMP-dependent protein kinase inhibitor alpha)
- PLAC1 (placenta associated 1)

Targets supported by Microarrays, PAR-CLIP (3):
DAZAP2, FAM50B, LCOR

Targets supported by PAR-CLIP (313):
TCERG1, TMEM165, PRDM4, MAT2A, FZD8, USP46, BTF3L4, ARFGAP1, UBE2E2, CHTF8, FBXO3, TRIM28, SRSF7, ORC6, FAM168B, NSUN7, TMEM254, ARHGAP29, ERBIN, FOXM1, PDK3, CLIP4, LTN1, C6orf62, LMAN1,
DICER1, PIKFYVE, ATPAF1, BRD4, POLG, SLC35H1, SLC25A38, RAB5B, NCOR2, LAMB3, AKIRIN1, TRIM2, CLSTN1, ZYX, OGA, LIN28A, IP6K1, ARID2, PRPF8, IMPDH2, EPC2, NME1-NME2, CTNNAL1, METTL3, ARHGEF5,
PUM2, FOXC1, FGD1, BTBD1, MYH9, SERPINH1, RBM27, CRK, HNRNPUL1, ZFC3H1, JARID2, ZDHHC3, GLO1, CSE1L, KMT2D, FASTKD2, DDIT4, PIPOX, DDX51, DDHD1, SRRM2, CCDC6, AXL, MTMR4, ABI1,
ATP7A, FOXK2, TOB2, TRIM36, ZSWIM8, USP9X, STK40, AHR, NCKAP1, SON, LRRC59, ZC3H12C, DOCK6, LUC7L3, RBM12, SPTLC2, PPP6R1, POLR1E, THEM6, TRIB3, UTP25, MUC5B, KIF1A, ELL2, ZNF605,
CHD6, NDEL1, GNS, DIAPH1, CLUH, SKP2, COPS2, FLNB, ANKRD50, TNPO2, PON2, CEBPB, MAP4, PCDH1, LRRC1, PPP2R1A, RAB40B, MRPS27, SHROOM3, SLAIN2, USP1, HMG20B, DYRK2, CERS2, MPRIP,
SF3B2, DDX5, ATRN, HP1BP3, CLDN12, RHEBL1, KLHL7, FIGN, THBS1, NHLRC3, SEC63, CAND1, ZNF8, MSMO1, NARS1, IRF2, DSCC1, CUX1, EXT1, PTAR1, RANBP10, SMAD5, SSH1, B4GALT2, LRRC57,
DYNC1H1, CREBBP, GLT8D1, RSBN1, AGO2, CREB1, RC3H2, KTI12, RHOF, TNRC6A, INTU, CSNK2A1, C12orf76, POLE3, DCTPP1, RERE, PRKAA1, HERC1, CDK13, SOCS5, TRAP1, AP3M1, VMP1, SLC39A4, ATP1A1,
HSP90AA1, CNIH1, PRR12, LPCAT4, MBNL1, GDF11, HNRNPA1, HPRT1, RSBN1L, KMT2A, REPIN1, ZNFX1, BMPR2, HNRNPA1L2, NCOA6, C8orf34, SAFB, HIBCH, HSPA13, ACTN1, CIP2A, AGO1, SACK1F, NPEPPS, FEM1C,
TBL1XR1, PPL, TASOR, QKI, CIZ1, EEF1A1, RNF31, PIAS2, WDR47, KBTBD2, STAG2, SOX9, ZNF106, SESN1, STX12, FSTL1, NES, NUP210, SESTD1, VPS72, BRMS1L, MET, WDR26, ITM2B, AREL1,
DDX19B, IDE, SMC2, JMJD1C, AL590132.1, FAR1, SACS, FN1, LMNA, RPS24, CLOCK, KPNA4, POFUT1, ATN1, ARMC1, TNPO1, CDK4, ZNF521, SSX2IP, PRRC2A, TNPO3, NHSL3, BRI3, PDE4D, TOR1A,
ATG9A, FNDC3A, SNX5, CRKL, UBAP2L, NPC1, ZDHHC9, MSL1, DNM2, ITPRID2, NBEAL2, ZFAND3, TNRC6B, CDCA2, RPL13A, USP34, ASH1L, STX3, GPN3, YOD1, LYRM7, SOD2, CSGALNACT2, ZNF711, TSC1,
EPS15, CDK19, RNF4, TFRC, ACTG1, CHMP3, PAXBP1, CALR, SERTAD2, PPP6R3, ARID5B, PPP4R3A, SUZ12, MLXIP, LRP1, KPNB1, AJUBA, TAPT1, NSD3, ADGRL2, ELOA, MBIP, CEP120, VEZF1, ST7L,
PDCD10, PHLPP2, EIF3D, POMGNT2, YTHDF1, VGLL4, HIVEP2, UBR5, NIPAL1, CNOT7, MEF2D, BNIP2, EDEM1
